Transcription factor: OLIG3 (oligodendrocyte transcription factor 3)
Species: Homo sapiens
Database: ChEA3 tissue library, prostate
Content: genes co-expressed with the factor in samples of this tissue

Co-expressed genes (300):
MAG, PLSCR5, RP5-831C21.1, FOXI1, SBK2, ATP6V1G3, OVOL3, ASCL4, GPRC6A, DMRT2, IGKV3D-7, ATP6V0A4, DGKI, FMO1, KRTAP5-8, RP11-451F20.1, FRMD7, RP11-420K14.2, RP11-420O16.2, KERA, PLCB2, PCDH8P1, ATP6V1B1, FBN3, BRINP2,
ATP6V1C2, CYP3A7, ZNF521, ATP6V0D2, HSFY4P, KIT, KCNJ4, PAK5, LIN28B, STK31, CNR1, PRAMEF33, LEUTX, GUCA1A, PYY, IGHVII-60-1, RP11-321E2.10, HEPACAM2, RCOR2, HOXC11, TNMD, IGKV2-23, GRB14, SLC4A1APP2, STK32A,
ALKAL1, RP11-313E19.1, MYCN, NUTF2P8, PPP1R26P5, RP11-63E5.1, PRSS29P, USP17L18, TLX3, OR4L1, GNAT3, CRB3P1, IRAG2, RP11-313I2.13, OR4G1P, RP13-157F18.2, RBP1, RP11-986E7.2, HMX2, KCNB2, AVIL, DPYSL3, OR4D10, DRD5, ALDH1A1,
TUBB2B, RP11-626K17.5, OR5AR1, RGS13, DRD5P1, HTR3E, RP11-326L9.2, OR10T2, PRAMEF4, IGHV5-78, RP11-432M8.11, GNG13, DRD5P2, APOBEC1, CH17-13I23.2, TRPM5, FGF16, CPB1, HMX3, SPIB, NLRP9P1, CCKBR, CH17-60O17.4, RP11-432M8.17, RP11-432M8.7,
NKAIN1P1, CNPY1, AC010731.4, OPCML, ADAMTS18, OR4F1P, TBC1D3P3, MYBPC2, RP11-944L7.6, CDY1, SPATA31D3, MED14P1, RP11-118B18.3, GOLGA8EP, LZTS1, CORO2B, POU2AF2, HCK, ASCL3, AC105342.1, RP11-506B6.5, OR5A1, IZUMO3, DNM1P31, RP11-432M8.5,
BMX, AC245015.1, PPP1R26P2, ATP2A3, RGS21, DNM1P49, RP11-321E2.13, SH2D6, CNTN6, RP11-330H6.5, CICP1, OXGR1, PROM1, KHDC1P1, USP17L20, CHAT, CENPV, RP11-358N4.6, GFI1B, OR11H5P, RNASE9, MATK, KLF8P1, KLF18, SCN3A,
UBE2QL1, RP11-350E12.6, HOXC10, ALOX5, DEFB128, HLA-DPB2, POU2F3, NEUROG1, AVPR2, FAM197Y2, CCT6P4, RP11-348M3.2, CIBAR2, LCE4A, CMAHP, MIR9-1HG, RPSAP68, CORO7, MRGPRX1, GXYLT1P2, LOXHD1, BNIP5, KRTAP15-1, OR6W1P, TTYH1,
RP11-89A16.1, WNT6, RP11-536C10.3, OR5BB1P, TRIM51, VN1R7P, NCF4, PRAMEF9, NOXO1, CDKAL1, BARX2, GLDCP1, AL354828.2, PDE2A, RP11-561N12.5, CALHM1, KIR2DL4, ARNT2, SOSTDC1, AL590762.7, ADGRE3, CCKAR, NYX, VN2R1P, CRYBB1,
HAP1, DCLK2, IGKV1D-43, COL9A3, OLIG1, IGKV2OR2-2, OR4K14, TUBA1A, MRPS5, PSD2, TMEM108, SH2D4B, ARHGAP4, RP11-448K10.1, USP17L6P, IGKV1-37, CCL25, RP11-420K14.3, TMSB4XP8, BIK, QPRT, AC116050.1, DIRAS2, UCP2, DYNLL1P6,
TCP10L3, TAMALIN, LRRC55, RP3-437C15.2, NUP58P1, PIK3R5, TAC3, RP1-76C18.1, VN1R28P, GOLGA2P9, FAM197Y3, ADAMTS19, RP11-15D14.1, RP11-546B8.6, PGM5P2, DDX3P3, NREP, KLK12, RP11-574M7.1, SNX19P1, DMRT3, PCSK5, MRPS35P3, RDH16, LIMD2,
DRD3, RASL10B, H2BW2, GPC2, RP11-109N23.6, CCDC150, BSPH1, GAPDHP17, OR12D2, ST6GALNAC5, IGHV3-72, EFCAB8, PRAMEF6, IL17RB, SERPINA13P, DAZ2, RP1-81D8.4, CSTPP1, USP17L9P, DPYSL5, RP11-813N20.2, CCL5, FAM47DP, TBC1D28, OR10G9,
SMTNL2, USP41P, GNB3, ROCK1P1, RAB33A, MFNG, SVOPL, NLRP8, ARMCX2, DNAI2, MTND6P10, GRIK2, CBFA2T3, OR4C7P, AMBN, RP11-707M1.9, AC018641.7, RP11-758I14.2, AC009299.4, IGLVVI-25-1, SLC9A4, UBQLN1P1, GABRA2, RP11-983G14.2, ALPK3
